# adult Pdf neuron

Organism: Drosophila melanogaster
Source: Alliance of Genome Resources curated wild-type expression

Pdf expressing neuron that is part of the adult.

Genes expressed here (4):
- TfAP-2 (Transcription factor AP-2): (adult stage, immunohistochemistry) PMID:27829368
- Pdf (Pigment-dispersing factor): (adult stage, immunohistochemistry) PMID:20011537
- Rdl (Resistant to dieldrin): (adult stage, immunohistochemistry) PMID:19230663
- ctrip (circadian trip): (adult stage, in situ reporter) PMID:21552260

Further genes annotated to more specific terms (35):
NPF, dimm, vri, Slob, Ugt36A1, cwo, CG7785, Phm, l(2)Mai179, Atx2, nmo, tim, CCHa1-R, Bx, Clk, Shaw, sNPF, slgA, Pdfr, Rh7, Nlg4, cry, CG1275, FMRFa, Wdr82,
per, mael, dsx, Srrm1, Hr51, Pura, for, CG13248, crc, Tdc2

Identifier: FBbt:00100171
Parent terms: is a Pdf neuron; is a adult neurosecretory neuron; is a adult peptidergic neuron
Child terms with annotated genes: LN Pdf neuron (37); Pdf neuron close to calyx (1); Pdf neuron close to tritocerebrum (1); Pdf neuron of abdominal neuromere (3)
